Organism: Rattus norvegicus
Source: Rat Genome Database disease ontology annotations
Evidence codes: ISO sequence orthology

Genes annotated directly (1):
- Col4a4 (collagen type IV alpha 4 chain): ISO from ClinVar PMID:12028435

Disease: central retinal artery occlusion
A retinal artery occlusion characterized by blockage of blood flow through the central retinal artery.
Identifier: DOID:13098
Parent terms: is a retinal artery occlusion
